Gene list: Muir-Torre syndrome
Species: Homo sapiens
Database: Enrichr library Rare Diseases AutoRIF Gene Lists
Set type: genes associated with a disease
Resource: https://amp.pharm.mssm.edu/geneshot/

Genes (68):
PALM, FHIT, ITGA9, PIK3CA, CD4, BRCA1, RET, TAF1B, EPCAM, DCC, BRAF, CTNNB1, MSN, BRCA2, PTCH1, LRRFIP2, STK11, MUTYH, ASTE1, PMS1, NRAS, MAK, TGFBR2, RB1, EGFR,
MSH3, PDGFRB, IDH1, SETBP1, FGFR2, MMUT, CDKN2A, SMAD7, CD34, FAP, CDX2, BTK, KY, CD68, FLCN, MLH1, MKI67, ERBB2, APC, HRAS, NODAL, C3, FH, MYC, KRAS,
MTOR, GOLGA4, PTEN, TGFBR1, MSH5, GAL, SEC63, NF1, POMC, ANG, PMS2, GALE, PI3, MSH6, MSH2, TP53, CEACAM5, MSC
